Compound: PD226863
Species: Homo sapiens
Database: Probes & Drugs

Targets (4):
- HSF1 (heat shock transcription factor 1): cellular pActivity 6.57
- HTT (huntingtin): biochemical pActivity 5.5
- MAPT (microtubule associated protein tau): biochemical pActivity 4.7
- RORC (RAR related orphan receptor C): biochemical pActivity 4.85
